Compound: PD235414
Species: Homo sapiens
Database: Probes & Drugs

Targets (5):
- FGFR4 (fibroblast growth factor receptor 4): biochemical pActivity 7.51
- FGFR2 (fibroblast growth factor receptor 2): biochemical pActivity 7.8
- FGFR1 (fibroblast growth factor receptor 1): covalent
- KCNH2 (potassium voltage-gated channel subfamily H member 2): cellular pActivity 4.76
- FGFR3 (fibroblast growth factor receptor 3): biochemical pActivity 6.49
